Disease: combined oxidative phosphorylation deficiency 22
Species: Danio rerio
Database: Alliance of Genome Resources disease annotations
Description: A combined oxidative phosphorylation deficiency that has material basis in homozygous or compound heterozygous mutation in the ATP5A1 gene on chromosome 18q21.1.
Identifier: DOID:0111498
Synonyms: COXPD22
Parent terms: is a autosomal recessive disease; is a combined oxidative phosphorylation deficiency
Evidence codes: IEA electronic annotation

Associated genes (1):
- atp5f1a (ATP synthase F1 subunit alpha): implicated via orthology, IEA based on ATP5F1A (Hsa)
